protein domain specific binding
Gallus gallus, Gene Ontology annotations

Binding to a specific domain of a protein.

Identifier: GO:0019904
Synonyms: protein domain-specific binding
Parent terms: is a protein binding
Child terms with annotated genes: SH3 domain binding (38); PDZ domain binding (47); LIM domain binding (5); LRR domain binding (7); TPR domain binding (3); POZ domain binding (4); GBD domain binding (2); FFAT motif binding (2); MH2 domain binding (1); Krueppel-associated box domain binding (2); death effector domain binding (3); kringle domain binding (1); SH2 domain binding (26); PH domain binding (4); HLH domain binding (3); zf-TRAF domain binding (1); AF-2 domain binding (1); AF-1 domain binding (1); DNA binding domain binding (3); LBD domain binding (3); WW domain binding (10); CARD domain binding (3); RS domain binding (4); BH domain binding (4); CH domain binding (1); PTB domain binding (2); C3HC4-type RING finger domain binding (3); armadillo repeat domain binding (4); titin Z domain binding (2); chromo shadow domain binding (4); death domain binding (6); C2H2 zinc finger domain binding (5); POU domain binding (4); FHA domain binding (1); TIR domain binding (1); ankyrin repeat binding (4); RING-like zinc finger domain binding (1); HMG box domain binding (8); WD40-repeat domain binding (4); MIT domain binding (3); L27 domain binding (2); DH domain binding (1); MADS box domain binding (1); disordered domain specific binding (15); F-box domain binding (2)
Aspect: molecular function
Evidence codes: IDA direct assay; IEA electronic annotation; IPI physical interaction

Genes annotated directly (4):
- RBP4 (retinol binding protein 4): enables, IPI with TTR PMID:986177
- SKI (SKI proto-oncogene): enables, IDA PMID:9927733
- SKIL (SKI like proto-oncogene): enables, IDA PMID:9927733
- TTR (transthyretin): enables, IPI with RBP4 PMID:986177

Genes annotated directly: enables, IEA (112):
- CACYBP (calcyclin binding protein)
- IKZF1 (IKAROS family zinc finger 1)
- YWHAQ (tyrosine 3-monooxygenase/tryptophan 5-monooxygenase activation protein theta)
- ARFIP2 (ADP ribosylation factor interacting protein 2)
- IST1 (IST1, ESCRT-III associated factor)
- FAF1 (Fas associated factor 1)
- YWHAH (tyrosine 3-monooxygenase/tryptophan 5-monooxygenase activation protein eta)
- CTBP1 (C-terminal binding protein 1)
- ACSL3 (acyl-CoA synthetase long chain family member 3)
- EPB41L5 (erythrocyte membrane protein band 4.1 like 5)
- ICA1 (islet cell autoantigen 1)
- XPA (XPA, DNA damage recognition and repair factor)
- HGS (hepatocyte growth factor-regulated tyrosine kinase substrate)
- MAP3K5 (mitogen-activated protein kinase kinase kinase 5)
- PRKDC (protein kinase, DNA-activated, catalytic polypeptide)
- FOXA2 (forkhead box A2)
- ETS2 (ETS proto-oncogene 2, transcription factor)
- LAMP2 (lysosomal associated membrane protein 2)
- TRIM65 (tripartite motif containing 65)
- STX18 (syntaxin 18)
- CAPG (capping actin protein, gelsolin like)
- MRPL17 (mitochondrial ribosomal protein L17)
- TJP2 (tight junction protein 2)
- PLXND1 (plexin D1)
- ABL1 (ABL proto-oncogene 1, non-receptor tyrosine kinase)
- CENPJ (centromere protein J)
- BASP1 (brain abundant membrane attached signal protein 1)
- YWHAZ (tyrosine 3-monooxygenase/tryptophan 5-monooxygenase activation protein zeta)
- RAPGEF3 (Rap guanine nucleotide exchange factor 3)
- RDX (radixin)
- IKZF5 (IKAROS family zinc finger 5)
- YWHAG (tyrosine 3-monooxygenase/tryptophan 5-monooxygenase activation protein gamma)
- SHC4 (SHC adaptor protein 4)
- ARFIP1 (ADP ribosylation factor interacting protein 1)
- MPP7 (membrane palmitoylated protein 7)
- ATN1 (atrophin 1)
- TRA2B (transformer 2 beta homolog)
- NR0B2 (nuclear receptor subfamily 0 group B member 2)
- ACTN2 (actinin alpha 2)
- CDK2 (cyclin dependent kinase 2)
- IFIH1 (interferon induced with helicase C domain 1)
- STRN (striatin)
- INSR (insulin receptor)
- PRKAR1A (protein kinase cAMP-dependent type I regulatory subunit alpha)
- YWHAB (tyrosine 3-monooxygenase/tryptophan 5-monooxygenase activation protein beta)
- CNTLN (centlein, centrosomal protein)
- GUSB (glucuronidase beta)
- ITPR1 (inositol 1,4,5-trisphosphate receptor type 1)
- CNOT1 (CCR4-NOT transcription complex subunit 1)
- MYO7A (myosin VIIA)
- AXIN1 (axin 1)
- RAP2B (RAP2B, member of RAS oncogene family)
- NFE2L2 (nuclear factor, erythroid 2 like 2)
- HNRNPM (heterogeneous nuclear ribonucleoprotein M)
- LIN7C (lin-7 homolog C, crumbs cell polarity complex component)
- SRC (SRC proto-oncogene, non-receptor tyrosine kinase)
- PKD1 (polycystin 1, transient receptor potential channel interacting)
- LAMP1 (lysosomal associated membrane protein 1)
- MDM2 (MDM2 proto-oncogene)
- NEDD4 (NEDD4 E3 ubiquitin protein ligase)
- IKZF4 (IKAROS family zinc finger 4)
- AJAP1 (adherens junctions associated protein 1)
- AP4M1 (adaptor-related protein complex 4, mu 1 subunit)
- TOP1 (DNA topoisomerase I)
- VRK2 (VRK serine/threonine kinase 2)
- THRA (thyroid hormone receptor alpha)
- DBNL (drebrin like)
- CCNA2 (cyclin A2)
- ARF1 (ADP ribosylation factor 1)
- NUMA1 (nuclear mitotic apparatus protein 1)
- PICK1 (protein interacting with PRKCA 1)
- CBX3 (chromobox 3)
- NCOA2 (nuclear receptor coactivator 2)
- PPP3R1 (protein phosphatase 3 regulatory subunit B, alpha)
- CEP250 (centrosomal protein 250)
- KHDRBS1 (KH RNA binding domain containing, signal transduction associated 1)
- DDX6 (DEAD-box helicase 6)
- HSPA5 (heat shock 70kDa protein 5 (glucose-regulated protein, 78kDa))
- M6PR (mannose-6-phosphate receptor, cation dependent)
- MYH9 (myosin, heavy chain 9, non-muscle)
- CHMP1B (charged multivesicular body protein 1B)
- MPP5 (membrane palmitoylated protein 5)
- HMGB2 (high mobility group box 2)
- DIXDC1 (DIX domain containing 1)
- GRB2 (growth factor receptor bound protein 2)
- CASP2 (caspase 2)
- CNOT9 (CCR4-NOT transcription complex subunit 9)
- RNF41 (ring finger protein 41)
- RABEP1 (rabaptin, RAB GTPase binding effector protein 1)
- INSC (INSC spindle orientation adaptor protein)
- FOXA1 (forkhead box A1)
- ZMYND8 (zinc finger MYND-type containing 8)
- OSBP (oxysterol binding protein)
- ZFYVE9 (zinc finger FYVE-type containing 9)
- WARS (tryptophanyl-tRNA synthetase)
- CHMP2B (charged multivesicular body protein 2B)
- VIM (vimentin)
- AIDA (axin interactor, dorsalization associated)
- DICER1 (dicer 1, ribonuclease III)
- TADA3 (transcriptional adaptor 3)
- HOXB1 (homeobox B1)
- SIRT1 (sirtuin 1)
- LOC107049991 (EH domain-containing protein 2-like)
- BHLHE40 (basic helix-loop-helix family member e40)
- RARA (retinoic acid receptor alpha)
- TWIST1 (twist family bHLH transcription factor 1)
- PRKAR2A (protein kinase cAMP-dependent type II regulatory subunit alpha)
- RCC2 (regulator of chromosome condensation 2)
- EZR (ezrin)
- HIF1A (hypoxia inducible factor 1 alpha subunit)
- MRPS31 (mitochondrial ribosomal protein S31)
- CHMP2A (charged multivesicular body protein 2A)

Further genes annotated to more specific terms (217):
A0A8V0XW03, A0A8V0XYT9, A0A8V0ZQH1, AATF, ACACA, ACOX1, ACTN1, ADAM17, ADAM9, ADRB1, AFAP1, AFAP1L2, APP, AR, ARHGAP29, ARHGAP5, ARHGEF16, ATF2, ATF4, ATRX, ATXN1, ATXN1L, BCL2, BCL2L1, BTBD11,
CADM1, CALM2, CAPN7, CARD11, CARD9, CASP10, CASP8, CBL, CCDC88A, CD2AP, CD3E, CDC42, CFTR, CHAF1A, CIT, CLDN16, CLEC3B, CLTC, CRADD, CRIM1, CRK, CTNNB1, CTR9, CUL3, CYBA,
DAB2IP, DAG1, DDB1, DDX5, DENND1A, DLC1, DLG1, DLX5, DNAJA1, DOCK4, DRD4, ELMO1, ENAH, EPB41L2, EPHA4, EVL, EXOC4, FADD, FKBP8, FMN1, FYN, FZD1, FZD2, FZD3, FZD4,
FZD7, FZD8, GAPDH, GATA2, GATA3, GPR37, GPX1, GRID2, HDAC1, HES1, HEYL, HHEX, HIF1AN, HIP1R, HOXA3, HSP90AA1, HSP90AB1, HSPA2, HSPA8, INPPL1A, JAK2, KCNA1, KCNJ4, KIF14, KIF20B,
KIF21A, KIT, LANCL1, LBR, LCK, LDB1, LDB2, LLGL2, LNX1, LOC101749023, LOC107049672, LOC107051250, LOC428250, LRRFIP2, LSM4, MAP1S, MCL1, MED1, MOSPD2, MUSK, MYB, MYD88, MYPN, NCF1C, NCOA3,
NFKBIZ, NKD1, NKX3-1, NLK, NOD1, NOXA1, NSF, NUP62CL, OLIG2, OSTF1, PAG1, PARK2, PAWR, PAX6, PDZK1P1, PINK1, PLEKHA1, PLEKHA2, PLSCR1, POU2AF1, POU3F3, PPARGC1B, PPIL1, PROX1, PRRG4,
PRRX1, PSEN1, PTEN, PTPN12, PTPN22, PTPN6, RACK1, RAPGEF2, RB1, RBM23, REPS1, RHOQ, ROBO1, RPS6KA1, RRM1, RUFY1, RUFY2, RXRA, SCNN1A, SCNN1B, SCNN1G, SDC2, SESN2, SGIP1, SH2B1,
SH3BP5, SH3PXD2B, SHISA9, SKAP1, SLC22A4, SLC22A5, SLC9A3R1, SNTG2, SQSTM1, SRP72, SRR, SRSF1, SRSF5, STAM2, STK11, STUB1, STYX, TAF9, TBC1D10A, TBX5, TCAP, TCF7L2, TERF1, THAP8, TNKS1BP1,
TRADD, TRAF3IP3, TRAF4, TRIM28, TRPV4, TSTD1, U2AF1, UBE2I, USP47, UVRAG, VAPB, WASF2, WIPF1, WT1, XRCC4, ZBTB21, ZXDC
